Set: TG(16:1(9Z)/20:3n6/22:4(7Z,10Z,13Z,16Z))
Species: Homo sapiens
Database: Harmonizome dataset HMDB Metabolites of Enzymes
Link: http://www.hmdb.ca/metabolites/HMDB48822
Set type: metabolite
Association: protein-metabolite associations by manual literature curation
Measurement: association by literature curation

Genes (34):
- APOA1 (apolipoprotein A1)
- APOA4 (apolipoprotein A4)
- APOA5 (apolipoprotein A5)
- APOB (apolipoprotein B)
- APOC3 (apolipoprotein C3)
- APOE (apolipoprotein E)
- CD36 (CD36 molecule (CD36 blood group))
- CEL (carboxyl ester lipase)
- CES1 (carboxylesterase 1)
- CETP (cholesteryl ester transfer protein)
- CPT1A (carnitine palmitoyltransferase 1A)
- CPT1B (carnitine palmitoyltransferase 1B)
- CPT2 (carnitine palmitoyltransferase 2)
- DGAT1 (diacylglycerol O-acyltransferase 1)
- DGAT2 (diacylglycerol O-acyltransferase 2)
- LIPA (lipase A, lysosomal acid type)
- LIPC (lipase C, hepatic type)
- LIPE (lipase E, hormone sensitive type)
- LIPF (lipase F, gastric type)
- LIPG (lipase G, endothelial type)
- LPL (lipoprotein lipase)
- MGLL (monoglyceride lipase)
- MOGAT1 (monoacylglycerol O-acyltransferase 1)
- MOGAT2 (monoacylglycerol O-acyltransferase 2)
- MOGAT3 (monoacylglycerol O-acyltransferase 3)
- MTTP (microsomal triglyceride transfer protein)
- P4HB (prolyl 4-hydroxylase subunit beta)
- PLB1 (phospholipase B1)
- PNLIP (pancreatic lipase)
- PNLIPRP1 (pancreatic lipase related protein 1)
- PNLIPRP2 (pancreatic lipase related protein 2 (gene/pseudogene))
- PNPLA3 (patatin like domain 3, 1-acylglycerol-3-phosphate O-acyltransferase)
- PNPLA4 (patatin like domain 4, phospholipase and triacylglycerol lipase)
- SLC27A1 (solute carrier family 27 member 1)
